Organism: Homo sapiens
Source: Enrichr library PanglaoDB Augmented 2021
Set type: marker genes of a cell type
Resource: https://panglaodb.se/

Genes (134):
- ACE2 (angiotensin converting enzyme 2)
- ADH1C (alcohol dehydrogenase 1C (class I), gamma polypeptide)
- AGR2 (anterior gradient 2, protein disulphide isomerase family member)
- AGR3 (anterior gradient 3, protein disulphide isomerase family member)
- ALB (albumin)
- ALPL (alkaline phosphatase, biomineralization associated)
- AP1M2 (adaptor related protein complex 1 subunit mu 2)
- AQP1 (aquaporin 1 (Colton blood group))
- AQP4 (aquaporin 4)
- ARHGEF16 (Rho guanine nucleotide exchange factor 16)
- ATP2C2 (ATPase secretory pathway Ca2+ transporting 2)
- AZGP1 (alpha-2-glycoprotein 1, zinc-binding)
- B3GNT3 (UDP-GlcNAc:betaGal beta-1,3-N-acetylglucosaminyltransferase 3)
- BICDL2 (BICD family like cargo adaptor 2)
- BTC (betacellulin)
- C11orf52 (chromosome 11 open reading frame 52)
- C1orf116 (chromosome 1 open reading frame 116)
- C1orf210 (chromosome 1 open reading frame 210)
- C9orf152 (chromosome 9 open reading frame 152)
- CAPN13 (calpain 13)
- CAPN8 (calpain 8)
- CBLC (Cbl proto-oncogene C)
- CCKBR (cholecystokinin B receptor)
- CD24 (CD24 molecule)
- CDC50B (cell division cycle 50 P4-ATPase accessory subunit B)
- CDH1 (cadherin 1)
- CEACAM5 (CEA cell adhesion molecule 5)
- CEACAM6 (CEA cell adhesion molecule 6)
- CEACAM7 (CEA cell adhesion molecule 7)
- CFB (complement factor B)
- CFTR (CF transmembrane conductance regulator)
- CGN (cingulin)
- CLDN3 (claudin 3)
- CLDN4 (claudin 4)
- CLDN7 (claudin 7)
- CRB3 (crumbs cell polarity complex component 3)
- CXCL1 (C-X-C motif chemokine ligand 1)
- CXCL6 (C-X-C motif chemokine ligand 6)
- CYP2C18 (cytochrome P450 family 2 subfamily C member 18)
- DEFB1 (defensin beta 1)
- DUOX2 (dual oxidase 2)
- DUOXA2 (dual oxidase maturation factor 2)
- EFNA1 (ephrin A1)
- EHF (ETS homologous factor)
- ELF3 (E74 like ETS transcription factor 3)
- ENTPD8 (ectonucleoside triphosphate diphosphohydrolase 8)
- EPCAM (epithelial cell adhesion molecule)
- EPS8L2 (EPS8 signaling adaptor L2)
- EPS8L3 (EPS8 signaling adaptor L3)
- ERBB3 (erb-b2 receptor tyrosine kinase 3)
- ESRP1 (epithelial splicing regulatory protein 1)
- ESRP2 (epithelial splicing regulatory protein 2)
- FAM3D (FAM3 metabolism regulating signaling molecule D)
- FUT3 (fucosyltransferase 3 (Lewis blood group))
- FXYD2 (FXYD domain containing ion transport regulator 2)
- FXYD3 (FXYD domain containing ion transport regulator 3)
- GGT1 (gamma-glutamyltransferase 1)
- GGT6 (gamma-glutamyltransferase 6)
- GGT7 (gamma-glutamyltransferase 7)
- GJB1 (gap junction protein beta 1)
- GOLT1A (golgi transport 1A)
- GPBAR1 (G protein-coupled bile acid receptor 1)
- GPRC5C (G protein-coupled receptor class C group 5 member C)
- GPX2 (glutathione peroxidase 2)
- GRB7 (growth factor receptor bound protein 7)
- GRHL2 (grainyhead like transcription factor 2)
- GSTA1 (glutathione S-transferase alpha 1)
- HMGCS2 (3-hydroxy-3-methylglutaryl-CoA synthase 2)
- HNF1B (HNF1 homeobox B)
- IL22RA1 (interleukin 22 receptor subunit alpha 1)
- IRF6 (interferon regulatory factor 6)
- ITGB4 (integrin subunit beta 4)
- ITGB6 (integrin subunit beta 6)
- JAG1 (jagged canonical Notch ligand 1)
- KCNN2 (potassium calcium-activated channel subfamily N member 2)
- KIF12 (kinesin family member 12)
- KLHDC7A (kelch domain containing 7A)
- KRT19 (keratin 19)
- KRT7 (keratin 7)
- KRT8 (keratin 8)
- LAD1 (ladinin 1)
- LCN2 (lipocalin 2)
- LGALS2 (galectin 2)
- LGALS4 (galectin 4)
- MAL2 (mal, T cell differentiation protein 2)
- MISP (mitotic spindle positioning)
- MMP7 (matrix metallopeptidase 7)
- MUC13 (mucin 13, cell surface associated)
- MUC5B (mucin 5B, oligomeric mucus/gel-forming)
- MYH14 (myosin heavy chain 14)
- MYO5B (myosin VB)
- ONECUT2 (one cut homeobox 2)
- OVOL1 (ovo like transcriptional repressor 1)
- OVOL2 (ovo like zinc finger 2)
- PIGR (polymeric immunoglobulin receptor)
- POU2AF3 (POU class 2 homeobox associating factor 3)
- PPL (periplakin)
- PRR15 (proline rich 15)
- PRR15L (proline rich 15 like)
- PRSS22 (serine protease 22)
- PRSS8 (serine protease 8)
- RAB17 (RAB17, member RAS oncogene family)
- RAB25 (RAB25, member RAS oncogene family)
- RBBP8NL (RBBP8 N-terminal like)
- RIPK4 (receptor interacting serine/threonine kinase 4)
- S100A14 (S100 calcium binding protein A14)
- SCGB3A1 (secretoglobin family 3A member 1)
- SCNN1A (sodium channel epithelial 1 subunit alpha)
- SCTR (secretin receptor)
- SLC13A2 (solute carrier family 13 member 2)
- SLC44A3 (solute carrier family 44 member 3)
- SLC44A4 (solute carrier family 44 member 4)
- SLC4A2 (solute carrier family 4 member 2)
- SLPI (secretory leukocyte peptidase inhibitor)
- SMIM22 (small integral membrane protein 22)
- SOWAHB (sosondowah ankyrin repeat domain family member B)
- SOX9 (SRY-box transcription factor 9)
- SPP1 (secreted phosphoprotein 1)
- SSTR2 (somatostatin receptor 2)
- ST14 (ST14 transmembrane serine protease matriptase)
- TACSTD2 (tumor associated calcium signal transducer 2)
- TFF1 (trefoil factor 1)
- TFF2 (trefoil factor 2)
- TFF3 (trefoil factor 3)
- TJP3 (tight junction protein 3)
- TMC4 (transmembrane channel like 4)
- TMEM125 (transmembrane protein 125)
- TMEM61 (transmembrane protein 61)
- TMPRSS2 (transmembrane serine protease 2)
- TRIM31 (tripartite motif containing 31)
- TSPAN1 (tetraspanin 1)
- TSPAN8 (tetraspanin 8)
- UGT1A6 (UDP glucuronosyltransferase family 1 member A6)
- WFDC2 (WAP four-disulfide core domain 2)

Gene set: Cholangiocytes
